microRNA set: insulin receptor complex (GO:0005899)
Species: Homo sapiens
Database: miEAA, GO Annotations indirect mature

microRNAs (268):
hsa-miR-4777-3p, hsa-miR-320a-3p, hsa-let-7f-5p, hsa-miR-7157-5p, hsa-miR-6764-3p, hsa-miR-4723-5p, hsa-miR-376a-3p, hsa-miR-4260, hsa-miR-548u, hsa-miR-4701-5p, hsa-miR-885-3p, hsa-miR-5572, hsa-miR-1253, hsa-miR-548az-5p, hsa-miR-372-3p, hsa-miR-4480, hsa-miR-6124, hsa-miR-6873-3p, hsa-miR-302b-3p, hsa-miR-659-5p, hsa-miR-5586-3p, hsa-miR-7109-5p, hsa-miR-6774-5p, hsa-miR-125b-2-3p, hsa-miR-1271-5p,
hsa-miR-375-3p, hsa-miR-494-3p, hsa-miR-34a-3p, hsa-miR-548z, hsa-miR-100-5p, hsa-miR-7161-3p, hsa-miR-520c-3p, hsa-miR-551b-5p, hsa-miR-92a-3p, hsa-miR-3180-5p, hsa-miR-363-5p, hsa-miR-34a-5p, hsa-miR-6870-5p, hsa-miR-3941, hsa-miR-6859-5p, hsa-miR-6867-5p, hsa-miR-448, hsa-miR-150-3p, hsa-miR-4800-5p, hsa-miR-143-3p, hsa-miR-16-5p, hsa-miR-4535, hsa-miR-224-3p, hsa-miR-384, hsa-miR-630,
hsa-let-7i-5p, hsa-miR-6804-5p, hsa-miR-8085, hsa-miR-548q, hsa-miR-4668-5p, hsa-miR-6740-5p, hsa-miR-429, hsa-let-7g-5p, hsa-miR-629-3p, hsa-miR-182-5p, hsa-miR-3662, hsa-miR-6745, hsa-let-7b-5p, hsa-miR-26b-5p, hsa-miR-452-5p, hsa-miR-4641, hsa-miR-224-5p, hsa-miR-340-5p, hsa-miR-194-5p, hsa-miR-362-3p, hsa-miR-335-5p, hsa-miR-3617-3p, hsa-let-7g-3p, hsa-miR-4310, hsa-miR-203a-3p,
hsa-miR-466, hsa-miR-583, hsa-miR-4433a-5p, hsa-miR-3927-3p, hsa-miR-6893-5p, hsa-miR-6808-5p, hsa-miR-140-5p, hsa-miR-635, hsa-miR-3200-5p, hsa-miR-548ah-5p, hsa-miR-603, hsa-miR-6762-3p, hsa-miR-577, hsa-miR-8485, hsa-miR-1275, hsa-miR-4665-5p, hsa-miR-202-3p, hsa-miR-15b-3p, hsa-miR-1294, hsa-miR-4423-3p, hsa-miR-200b-3p, hsa-miR-3163, hsa-miR-181b-5p, hsa-miR-940, hsa-miR-449c-5p,
hsa-miR-4433b-5p, hsa-miR-195-5p, hsa-miR-125b-1-3p, hsa-miR-105-5p, hsa-miR-21-5p, hsa-miR-592, hsa-miR-3148, hsa-miR-548d-3p, hsa-miR-520b-3p, hsa-miR-378a-3p, hsa-miR-185-5p, hsa-miR-675-3p, hsa-miR-223-3p, hsa-miR-3919, hsa-miR-1827, hsa-miR-548at-5p, hsa-miR-144-3p, hsa-miR-6738-3p, hsa-miR-125b-5p, hsa-miR-34b-5p, hsa-miR-5011-5p, hsa-miR-200c-3p, hsa-miR-4710, hsa-miR-377-3p, hsa-miR-8060,
hsa-miR-570-3p, hsa-miR-96-5p, hsa-miR-302d-3p, hsa-miR-302e, hsa-miR-892c-3p, hsa-miR-7110-3p, hsa-miR-548as-3p, hsa-miR-7161-5p, hsa-miR-497-5p, hsa-miR-5580-3p, hsa-miR-4727-5p, hsa-miR-625-5p, hsa-miR-4789-5p, hsa-miR-6861-3p, hsa-miR-3646, hsa-miR-190a-3p, hsa-miR-8071, hsa-miR-518c-5p, hsa-miR-4525, hsa-miR-133b, hsa-miR-520d-3p, hsa-miR-329-3p, hsa-miR-492, hsa-miR-4670-3p, hsa-miR-6794-3p,
hsa-miR-3124-3p, hsa-miR-4639-3p, hsa-miR-7151-5p, hsa-miR-6817-3p, hsa-miR-214-5p, hsa-miR-152-3p, hsa-miR-1226-3p, hsa-miR-5090, hsa-miR-6727-5p, hsa-miR-373-3p, hsa-miR-1277-5p, hsa-miR-5681a, hsa-miR-6770-5p, hsa-miR-4676-3p, hsa-miR-3120-3p, hsa-miR-2467-3p, hsa-miR-6511a-5p, hsa-miR-522-3p, hsa-miR-6731-5p, hsa-miR-6803-5p, hsa-miR-6751-5p, hsa-miR-5010-5p, hsa-miR-6824-3p, hsa-miR-223-5p, hsa-miR-3916,
hsa-miR-141-3p, hsa-miR-183-5p, hsa-miR-5003-5p, hsa-miR-4311, hsa-miR-597-5p, hsa-miR-5001-3p, hsa-miR-4508, hsa-miR-7-5p, hsa-miR-502-5p, hsa-miR-192-5p, hsa-miR-4789-3p, hsa-miR-6775-5p, hsa-miR-4500, hsa-miR-122-5p, hsa-miR-588, hsa-miR-383-5p, hsa-miR-3125, hsa-miR-885-5p, hsa-miR-1468-3p, hsa-miR-4755-3p, hsa-miR-3609, hsa-miR-486-5p, hsa-miR-6831-5p, hsa-miR-6084, hsa-miR-6884-3p,
hsa-miR-133a-3p, hsa-miR-4643, hsa-let-7a-5p, hsa-miR-628-5p, hsa-miR-7111-5p, hsa-miR-488-5p, hsa-miR-7108-3p, hsa-miR-4655-5p, hsa-miR-1185-2-3p, hsa-miR-10b-3p, hsa-miR-1185-1-3p, hsa-let-7d-5p, hsa-miR-548bb-3p, hsa-miR-520a-3p, hsa-miR-206, hsa-miR-342-3p, hsa-miR-511-3p, hsa-miR-520e-3p, hsa-miR-520a-5p, hsa-miR-99b-5p, hsa-miR-3191-5p, hsa-miR-503-5p, hsa-miR-3613-3p, hsa-miR-7978, hsa-miR-4456,
hsa-miR-145-5p, hsa-miR-484, hsa-miR-548h-3p, hsa-miR-5698, hsa-miR-450a-2-3p, hsa-miR-544a, hsa-let-7e-5p, hsa-miR-215-5p, hsa-miR-138-5p, hsa-miR-126-3p, hsa-let-7f-2-3p, hsa-miR-33a-3p, hsa-miR-548n, hsa-miR-99a-5p, hsa-miR-376c-3p, hsa-miR-148a-3p, hsa-miR-4539, hsa-miR-15b-5p, hsa-miR-302c-3p, hsa-miR-196a-5p, hsa-miR-217-5p, hsa-miR-1910-3p, hsa-miR-30a-5p, hsa-miR-7-1-3p, hsa-let-7c-5p,
hsa-miR-3175, hsa-miR-1225-5p, hsa-miR-4299, hsa-miR-7855-5p, hsa-miR-98-5p, hsa-miR-139-5p, hsa-miR-218-5p, hsa-miR-4458, hsa-miR-548t-5p, hsa-miR-548ac, hsa-miR-302a-3p, hsa-miR-4511, hsa-miR-2682-5p, hsa-let-7a-2-3p, hsa-miR-3935, hsa-miR-539-5p, hsa-miR-548c-3p, hsa-miR-525-5p
